Organism: Saccharomyces cerevisiae S288C
Source: Saccharomyces Genome Database phenotype annotations

Genes whose perturbation gives this phenotype (5):
- BUB1 (protein kinase BUB1): null, classical genetics, hydroxyurea (7.5mg/ml), hydroxyurea-induced increase in sphingosine observed in wt cells is no longer observed in the null m PMID:32205408
- ISC1 (inositol phosphosphingolipid phospholipase): null, classical genetics, hydroxyurea (7.5mg/ml), hydroxyurea-induced increase in sphingosine observed in wt cells is no longer observed in the null m PMID:32205408
- BIM1 (microtubule-binding protein BIM1): null, classical genetics, hydroxyurea (7.5mg/ml), hydroxyurea-induced increase in sphingosine observed in wt cells is no longer observed in the null m PMID:32205408
- KAR3 (Kar3p): null, classical genetics, hydroxyurea (7.5mg/ml), hydroxyurea-induced increase in sphingosine observed in wt cells is no longer observed in the null m PMID:32205408
- MAD1 (coiled-coil domain-containing protein MAD1): null, classical genetics, hydroxyurea (7.5mg/ml), hydroxyurea-induced increase in sphingosine observed in wt cells is no longer observed in the null m PMID:32205408

Phenotype: chemical compound accumulation: decreased (sphingosine)
Parent terms: is a chemical compound accumulation: decreased
